multicellular organism growth
Danio rerio, Gene Ontology annotations

The increase in size or mass of an entire multicellular organism, as opposed to cell growth.

Identifier: GO:0035264
Parent terms: is a multicellular organismal process; is a developmental growth
Aspect: biological process
Evidence codes: IGI genetic interaction; IMP mutant phenotype; ISS sequence or structural similarity

Genes annotated directly (3):
- doc2a (double C2 domain alpha): acts upstream of or within, IGI with ZFIN:ZDB-GENO-180306-1 PMID:28934389
- tlcd3ba (TLC domain containing 3Ba): acts upstream of or within, IGI with ZFIN:ZDB-GENO-180306-1 PMID:28934389; IMP PMID:28934389
- wdr11 (WD repeat domain 11): involved in, ISS
